Organism: Xenopus tropicalis
Source: Gene Ontology annotations
Aspect: molecular function
Evidence codes: IBA biological aspect of ancestor

Genes annotated directly (1):
- ipmk (inositol polyphosphate multikinase): enables, IBA

Further genes annotated to more specific terms (2):
itpk1, XB5961849

GO term: inositol tetrakisphosphate kinase activity
Catalysis of the reaction: inositol tetrakisphosphate + ATP = inositol pentakisphosphate + ADP.
Identifier: GO:0051765
Parent terms: is a phosphotransferase activity, alcohol group as acceptor; is a inositol phosphate kinase activity
Child terms with annotated genes: inositol-3,4,5,6-tetrakisphosphate 1-kinase activity (2)
